Organism: Mus musculus
Source: Gene Ontology annotations
Aspect: biological process
Evidence codes: IDA direct assay; IEA electronic annotation; ISO sequence orthology; ISS sequence or structural similarity

Genes annotated directly (3):
- Camsap3 (calmodulin regulated spectrin-associated protein family, member 3): involved in, IDA PMID:28860385
- Clip3 (CAP-GLY domain containing linker protein 3): involved in, ISS; IEA
- Kif1a (kinesin family member 1A): involved in, ISO

Further genes annotated to more specific terms (16):
Bloc1s6, Cep131, Cttn, Dlg2, Dtnbp1, Hspb1, Kif5a, Kif5b, Kif5c, Map1a, Mapk8ip3, Mecp2, Myo5a, Neto1, Rab27b, Spag17

GO term: protein transport along microtubule
The directed movement of a protein along a microtubule, mediated by motor proteins.
Identifier: GO:0098840
Parent terms: is a intracellular protein transport; is a transport along microtubule; is a microtubule-based protein transport
Child terms with annotated genes: axo-dendritic protein transport (14); intramanchette transport (2)
